GO term: cellular response to sorbitol
Species: Arabidopsis thaliana
Database: Gene Ontology annotations
Description: Any process that results in a change in state or activity of a cell (in terms of movement, secretion, enzyme production, gene expression, etc.) as a result of a sorbitol stimulus.
Identifier: GO:0072709
Synonyms: cellular response to glucitol
Parent terms: is a cellular response to carbohydrate stimulus; is a response to sorbitol
Aspect: biological process
Evidence codes: IEP expression pattern

Genes annotated directly (1):
- PCAP1 (plasma-membrane associated cation-binding protein 1): involved in, IEP PMID:17264065
